GO0032259 methylation
Homo sapiens, miEAA, miRWalk GO mature

microRNAs (20):
hsa-let-7a-5p, hsa-let-7b-5p, hsa-let-7c-5p, hsa-miR-106b-5p, hsa-miR-10a-5p, hsa-miR-124-3p, hsa-miR-125a-5p, hsa-miR-155-5p, hsa-miR-16-5p, hsa-miR-186-5p, hsa-miR-193b-3p, hsa-miR-196b-5p, hsa-miR-26b-5p, hsa-miR-30a-5p, hsa-miR-324-3p, hsa-miR-326, hsa-miR-335-5p, hsa-miR-375-3p, hsa-miR-484, hsa-miR-98-5p
